Organism: Drosophila melanogaster
Source: Alliance of Genome Resources curated wild-type expression

Genes expressed here (62):
- cpo (couch potato): (embryonic stage 16, RNA in situ); (embryonic stage 14, RNA in situ); 2 more
- CG18675 (uncharacterized protein): (embryonic stage 16, RNA in situ); (embryonic stage 13, RNA in situ); 2 more
- CG3618 (uncharacterized protein): (embryonic stage 16, RNA in situ); (embryonic stage 15, RNA in situ); 2 more
- toe (twin of eyg): (embryonic stage 14, RNA in situ); (embryonic stage 16, RNA in situ); 2 more
- Obp56g (Odorant-binding protein 56g): (third instar larval stage, in situ reporter) PMID:11729153
- Obp56e (Odorant-binding protein 56e): (third instar larval stage, in situ reporter) PMID:11729153
- CG12911 (uncharacterized protein): (embryonic stage 13, RNA in situ); (embryonic stage 14, RNA in situ); 2 more
- al (aristaless): (embryonic stage 14, RNA in situ); (embryonic stage 13, RNA in situ); 2 more
- Atg13 (Autophagy-related 13): (embryonic stage 13, RNA in situ); (embryonic stage 14, RNA in situ); 2 more
- CG3961 (uncharacterized protein): (embryonic stage 15, RNA in situ); (embryonic stage 16, RNA in situ); 2 more
- Dnaaf6 (Dynein axonemal assembly factor 6): (embryonic stage 14, RNA in situ); (embryonic stage 16, RNA in situ); 2 more
- Dfd (Deformed): (embryonic stage 16, RNA in situ); (embryonic stage 14, RNA in situ); 2 more
- Obp56b (Odorant-binding protein 56b): (third instar larval stage, in situ reporter) PMID:11729153
- shg (shotgun): (embryonic stage 14, RNA in situ); (embryonic stage 13, RNA in situ); 2 more
- gcm2 (gcm2): (embryonic stage 16, RNA in situ); (embryonic stage 15, RNA in situ); 2 more
- prd (paired): (embryonic stage 13, RNA in situ); (embryonic stage 16, RNA in situ); 2 more
- ase (asense): (embryonic stage 16, RNA in situ); (embryonic stage 14, RNA in situ); 2 more
- twz (tiwaz): (embryonic stage 14, RNA in situ); (embryonic stage 13, RNA in situ); 2 more
- TfAP-2 (Transcription factor AP-2): (embryonic stage 15, RNA in situ); (embryonic stage 14, RNA in situ); 2 more
- Agps (Alkylglycerone phosphate synthase): (embryonic stage 14, RNA in situ); (embryonic stage 15, RNA in situ); 2 more
- rau (rau): (embryonic stage 13, RNA in situ); (embryonic stage 14, RNA in situ); 2 more
- CG11883 (uncharacterized protein): (embryonic stage 13, RNA in situ); (embryonic stage 16, RNA in situ); 2 more
- Flo1 (Flotillin 1): (embryonic stage 16, RNA in situ); (embryonic stage 14, RNA in situ); 2 more
- CG4133 (uncharacterized protein): (embryonic stage 15, RNA in situ); (embryonic stage 14, RNA in situ); 2 more
- kraken (kraken): (embryonic stage 15, RNA in situ); (embryonic stage 13, RNA in situ); 2 more
- CG7381 (uncharacterized protein): (embryonic stage 16, RNA in situ); (embryonic stage 15, RNA in situ); 2 more
- nw (narrow): (embryonic stage 14, RNA in situ); (embryonic stage 16, RNA in situ); 2 more
- B-H1 (BarH1): (embryonic stage 15, RNA in situ); (embryonic stage 14, RNA in situ); 2 more
- CG11409 (uncharacterized protein): (embryonic stage 14, RNA in situ); (embryonic stage 15, RNA in situ); 2 more
- CG31036 (uncharacterized protein): (embryonic stage 16, RNA in situ); (embryonic stage 14, RNA in situ); 2 more
- fd96Ca (forkhead domain 96Ca): (embryonic stage 15, RNA in situ); (embryonic stage 14, RNA in situ); 2 more
- sv (shaven): (embryonic stage 15, RNA in situ); (embryonic stage 14, RNA in situ); 2 more
- IFT46 (Intraflagellar transport 46): (embryonic stage 15, RNA in situ); (embryonic stage 16, RNA in situ); 2 more
- CG6569 (uncharacterized protein): (embryonic stage 14, RNA in situ); (embryonic stage 15, RNA in situ); 2 more
- Rab3 (Rab3): (embryonic stage 14, RNA in situ); (embryonic stage 16, RNA in situ); 2 more
- CG7300 (uncharacterized protein): (embryonic stage 13, RNA in situ); (embryonic stage 16, RNA in situ); 2 more
- bru3 (bruno 3): (embryonic stage 15, RNA in situ); (embryonic stage 14, RNA in situ); 2 more
- rn (rotund): (embryonic stage 15, RNA in situ); (embryonic stage 14, RNA in situ); 2 more
- CG32137 (uncharacterized protein): (embryonic stage 13, RNA in situ); (embryonic stage 14, RNA in situ); 2 more
- sens (senseless): (embryonic stage 16, RNA in situ); (embryonic stage 14, RNA in situ); 2 more
- CG6847 (uncharacterized protein): (embryonic stage 15, RNA in situ); (embryonic stage 14, RNA in situ); 2 more
- CG9135 (uncharacterized protein): (embryonic stage 16, RNA in situ); (embryonic stage 15, RNA in situ); 2 more
- pros (prospero): (embryonic stage 13, RNA in situ); (embryonic stage 14, RNA in situ); 2 more
- ChT (Choline transporter): (embryonic stage 13, RNA in situ); (embryonic stage 14, RNA in situ); 2 more
- TwdlE (TweedleE): (embryonic stage 13, RNA in situ); (embryonic stage 16, RNA in situ); 2 more
- qsm (quasimodo): (embryonic stage 13, RNA in situ); (embryonic stage 16, RNA in situ); 2 more
- Picot (picot): (embryonic stage 14, RNA in situ); (embryonic stage 16, RNA in situ); 2 more
- CG33111 (uncharacterized protein): (embryonic stage 16, RNA in situ); (embryonic stage 15, RNA in situ); 2 more
- onecut (onecut): (embryonic stage 13, RNA in situ); (embryonic stage 14, RNA in situ); 2 more
- dnd (dead end): (embryonic stage 14, RNA in situ); (embryonic stage 15, RNA in situ); 2 more
- KrT95D (Krueppel target at 95D): (embryonic stage 14, RNA in situ); (embryonic stage 16, RNA in situ); 2 more
- FucT6 (alpha1,6-fucosyltransferase): (embryonic stage 13, RNA in situ); (embryonic stage 15, RNA in situ); 2 more
- HGTX (HGTX): (embryonic stage 13, RNA in situ) PMID:12128210; (dorsal closure stage, RNA in situ) PMID:12128210; 4 more
- aos (argos): (embryonic stage 16, RNA in situ); (embryonic stage 15, RNA in situ); 2 more
- Cp110 (Centriolar coiled coil protein 110kDa): (embryonic stage 13, RNA in situ); (embryonic stage 14, RNA in situ); 2 more
- Cpr65Ec (Cuticular protein 65Ec): (embryonic stage 15, RNA in situ); (embryonic stage 14, RNA in situ); 2 more
- DCX-EMAP (Doublecortin-domain-containing echinoderm-microtubule-associated protein): (embryonic stage 13, RNA in situ); (embryonic stage 15, RNA in situ); 2 more
- CG14253 (uncharacterized protein): (embryonic stage 15, RNA in situ); (embryonic stage 16, RNA in situ); 2 more
- SP1029 (SP1029): (embryonic stage 15, RNA in situ); (embryonic stage 14, RNA in situ); 2 more
- CG10064 (uncharacterized protein): (embryonic stage 15, RNA in situ); (embryonic stage 13, RNA in situ); 2 more
- CG14868 (uncharacterized protein): (embryonic stage 14, RNA in situ); (embryonic stage 15, RNA in situ); 2 more
- Gdi (GDP dissociation inhibitor): (embryonic stage 15, RNA in situ); (embryonic stage 16, RNA in situ); 2 more

Structure: embryonic maxillary sensory complex
Sense organ of the embryonic maxillary segment that gives rise to the terminal organ of the larval head. It is posterior and ventral to the embryonic brain by stage 13 and migrates ventrally and anteriorly to establish its final position, ventral to the dorsal organ, by stage 17.
Identifier: FBbt:00005618
Synonyms: embryonic terminal organ
Parent terms: is a sense organ; is a dorsal ectoderm derivative; part of embryonic maxillary segment
